OMIM Gene-Disease Associations
Organism: Homo sapiens
Source: Harmonizome
Disease- or phenotype-causing gene mutations for heritable human diseases or phenotypes curated from biomedical publications

CSH1 ([placental lactogen deficiency])
LAG5 (neutropenia, neonatal alloimmune)
ATP1A2 (alternating hemiplegia of childhood; A hemiplegia characterized by recurrent episodes of temporary weakness or complete paralysis on one or both sides of the body. (Human Disease Ontology, DOID_0050635))
ASPA (canavan disease; OMIM mapping confirmed by DO. [SN]. (Human Disease Ontology, DOID_3613))
DUPC1 (dupuytren contracture 1)
C2CD3 (?orofaciodigital syndrome xiv)
FGFR3 (crouzon syndrome with acanthosis nigricans)
PHKA1 (muscle glycogenosis)
AQP2, AVPR2 (diabetes insipidus, nephrogenic)
UBE2B (?male infertility)
KRT14 (dermatopathia pigmentosa reticularis)
FRAS1, FREM2, GRIP1 (fraser syndrome)
FAM161A (retinitis pigmentosa 28)
UVSSA (uv-sensitive syndrome 3)
RPGRIP1L (meckel syndrome 5)
PROM1 (stargardt disease 4)
SNRNP200 (retinitis pigmentosa 33)
STRA6 (microphthalmia, syndromic 9)
MYH8 (carney complex variant)
OTSC4 ({otosclerosis 4})
CEP83 (nephronophthisis 18)
CD2AP (glomerulosclerosis, focal segmental, 3)
SLC2A2 (fanconi-bickel syndrome)
NRCLP6 (narcolepsy 6)
MENAQ3 ({menarche, age at, qtl3})
ZNF513 (retinitis pigmentosa 58)
ADAM10 (reticulate acropigmentation of kitamura; A pigmentation disease characterized by lesions that initially arise as letiginous, hyperpigmented macules in a reticular pattern on the dorsal aspect of the hands and feet. Over time, lesions may spread proximally and may darken; palmoplantar pitting and dermatoglyphic disruption may also be present. (Human Disease Ontology, DOID_0060258))
NRL (retinitis pigmentosa 27)
IDUA (mucopolysaccharidosis ih/s)
PTH1R (eiken syndrome)
